microRNA set: preribosome, large subunit precursor (GO:0030687)
Species: Mus musculus
Database: miEAA, GO Annotations indirect mature

microRNAs (37):
mmu-miR-10a-5p, mmu-miR-10b-5p, mmu-miR-1194, mmu-miR-1195, mmu-miR-124-3p, mmu-miR-137-3p, mmu-miR-139-5p, mmu-miR-1912-3p, mmu-miR-1930-5p, mmu-miR-24-3p, mmu-miR-26a-5p, mmu-miR-290a-5p, mmu-miR-292a-5p, mmu-miR-296-3p, mmu-miR-3064-3p, mmu-miR-3082-5p, mmu-miR-3089-5p, mmu-miR-3097-3p, mmu-miR-324-3p, mmu-miR-325-3p, mmu-miR-339-5p, mmu-miR-3473d, mmu-miR-409-3p, mmu-miR-452-5p, mmu-miR-466f-3p,
mmu-miR-466q, mmu-miR-467f, mmu-miR-509-5p, mmu-miR-5135, mmu-miR-544-5p, mmu-miR-665-3p, mmu-miR-669c-3p, mmu-miR-674-5p, mmu-miR-702-3p, mmu-miR-706, mmu-miR-717, mmu-miR-804
